# CS/DS degradation

Organism: Homo sapiens
Source: Harmonizome dataset Reactome Pathways 2024
Set type: pathway
Association: protein-pathway associations from curated pathways
Measurement: association by literature curation

Genes (14):
- ARSB (arylsulfatase B)
- BCAN (brevican)
- BGN (biglycan)
- CSPG4 (chondroitin sulfate proteoglycan 4)
- CSPG5 (chondroitin sulfate proteoglycan 5)
- DCN (decorin)
- HEXA (hexosaminidase subunit alpha)
- HEXB (hexosaminidase subunit beta)
- HYAL1 (hyaluronidase 1)
- HYAL3 (hyaluronidase 3)
- IDS (iduronate 2-sulfatase)
- IDUA (alpha-L-iduronidase)
- NCAN (neurocan)
- VCAN (versican)

Link: https://reactome.org/PathwayBrowser/#/R-HSA-2024101
